Disease: Fanconi anemia complementation group L
Species: Homo sapiens
Database: Alliance of Genome Resources disease annotations
Description: A Fanconi anemia that has material basis in homozygous or compound heterozygous mutation in the PHF9 gene on chromosome 2p16.
Identifier: DOID:0111082
Synonyms: FANCL; FANCL-RELATED CONDITION
Parent terms: is a autosomal recessive disease; is a Fanconi anemia
Evidence codes: IAGP association of genotype and phenotype

Associated genes (1):
- FANCL (FA complementation group L): implicated, IAGP
